Organism: Mus musculus
Source: MSigDB 2026.2.Mm, GO molecular function

Members (9):
- Hyal2 (hyaluronoglucosaminidase 2)
- Hyal5 (hyaluronoglucosaminidase 5)
- Hyal3 (hyaluronoglucosaminidase 3)
- Hyal6 (hyaluronoglucosaminidase 6)
- Cemip2 (cell migration inducing hyaluronidase 2)
- Spam1 (sperm adhesion molecule 1)
- Hyal4 (hyaluronoglucosaminidase 4)
- Cemip (cell migration inducing protein, hyaluronan binding)
- Hyal1 (hyaluronoglucosaminidase 1)

Gene set: GOMF_HYALURONONGLUCOSAMINIDASE_ACTIVITY
hyalurononglucosaminidase activity
Exact source: GO:0004415
